Organism: Caenorhabditis elegans
Source: WormBase anatomy annotations

Genes expressed here (2):
- sem-2 (Transcription factor sem-2): WBPaper00038130
- lin-12 (lin-12/Notch intracellular domain): WBPaper00002277

Structure: M.vrpaa
post-embryonic cell of pedigree M.vrpaa
Identifier: WBbt:0007197
Parent terms: is a post-embryonic cell
